PMC7982428 F1
Homo sapiens, Enrichr library PFOCR Pathways 2023

Study: PMC7982428
Set type: genes read from a pathway figure of a published paper
Resource: https://pfocr.wikipathways.org/

Genes (27):
SMO GRK2 BCL2 KRAS GAS1 ABCG2 FOXM1 WIF1 PTCH1 GLI1 ITCH BOC CD44 LEF1 BRAF GPC3 SUFU BMI1 GLI3 EGF CUL3 WNT2 GPC5 RAB23 HIP1
KIF7 GLI2
